Organism: Nakaseomyces glabratus CBS 138
Source: Gene Ontology annotations
Aspect: biological process
Evidence codes: IEA electronic annotation

Genes annotated directly (2):
- CAGL0M11220g: acts upstream of or within, IEA
- RAD50 (MRX complex DNA-binding subunit): acts upstream of or within, IEA

GO term: meiotic DNA double-strand break formation
The cell cycle process in which double-strand breaks are generated at defined hotspots throughout the genome during meiosis I. This results in the initiation of meiotic recombination.
Identifier: GO:0042138
Parent terms: is a DNA metabolic process; is a meiosis I cell cycle process
